Salmonella enterica subsp. enterica serovar Paratyphi A str. ATCC 9150: curated Gene Ontology annotations
Source: UniProt-GOA
Evidence codes: ISS sequence or structural similarity

cytoplasm (cellular component, GO:0005737)
- sdhE (FAD assembly factor SdhE): located in, ISS
- trmJ (tRNA (cytidine/uridine-2'-O-)-methyltransferase TrmJ): located in, ISS

periplasmic space (cellular component, GO:0042597)
- gsiB (Glutathione-binding protein GsiB): located in, ISS
- ugpB (sn-glycerol-3-phosphate-binding periplasmic protein UgpB): located in, ISS
- zraP (Signaling pathway modulator ZraP): located in, ISS

plasma membrane (cellular component, GO:0005886)
- ulaA (Ascorbate-specific PTS system EIIC component): located in, ISS
- eamB (Cysteine/O-acetylserine efflux protein): located in, ISS
- ugpE (sn-glycerol-3-phosphate transport system permease protein UgpE): located in, ISS
- leuE (Leucine efflux protein): located in, ISS
- corA (Magnesium transport protein CorA): located in, ISS
- feoB (Fe(2+) transporter FeoB): located in, ISS
- gsiD (Glutathione transport system permease protein GsiD): located in, ISS
- lsrA (Autoinducer 2 import ATP-binding protein LsrA): located in, ISS
- gsiC (Glutathione transport system permease protein GsiC): located in, ISS
- ugpA (sn-glycerol-3-phosphate transport system permease protein UgpA): located in, ISS
- gsiA (Glutathione import ATP-binding protein GsiA): located in, ISS

alpha,alpha-trehalose-phosphate synthase (UDP-forming) activity (molecular function, GO:0003825)
- otsA (Trehalose-6-phosphate synthase): enables, ISS

diguanylate cyclase activity (molecular function, GO:0052621)
- dgcQ (Probable diguanylate cyclase DgcQ): enables, ISS

glycerol kinase activity (molecular function, GO:0004370)
- glpK (Glycerol kinase): enables, ISS

magnesium ion binding (molecular function, GO:0000287)
- cof (HMP-PP phosphatase): enables, ISS

phosphatase activity (molecular function, GO:0016791)
- cof: enables, ISS

protein homodimerization activity (molecular function, GO:0042803)
- hemF (Oxygen-dependent coproporphyrinogen-III oxidase): enables, ISS

ribonucleoside triphosphate phosphatase activity (molecular function, GO:0017111)
- yjjX (Inosine/xanthosine triphosphatase): enables, ISS

tRNA (cytidine(32)-2'-O-ribose)-methyltransferase activity (molecular function, GO:0106339)
- trmJ: enables, ISS

tRNA (cytidine(32)/uridine(32)-2'-O-ribose)-methyltransferase activity (molecular function, GO:0160206)
- trmJ: enables, ISS

transaldolase activity (molecular function, GO:0004801)
- tal2 (Transaldolase 2): enables, ISS
- tal1 (Transaldolase 1): enables, ISS

glycerol metabolic process (biological process, GO:0006071)
- glpK: involved in, ISS
